outer kinetochore
Drosophila melanogaster, Gene Ontology annotations

The region of a kinetochore most external to centromeric DNA; this outer region mediates kinetochore-microtubule interactions.

Identifier: GO:0000940
Synonyms: condensed chromosome outer kinetochore; condensed nuclear chromosome outer kinetochore; outer kinetochore of condensed chromosome; outer kinetochore of condensed nuclear chromosome
Parent terms: is a protein-containing complex; part of kinetochore
Child terms with annotated genes: MIS12/MIND type complex (5); Ndc80 complex (5)
Aspect: cellular component
Evidence codes: IDA direct assay

Genes annotated directly (5):
- lwr (lesswright): part of, IDA PMID:19529778
- Mps1 (Monopolar spindle 1): part of, IDA PMID:17630834
- polo (polo): part of, IDA PMID:19529778
- Spc105R (Spc105-related): part of, IDA PMID:19590494
- Sumo (Small ubiquitin like modifier): part of, IDA PMID:19529778

Further genes annotated to more specific terms (9):
- Kmn1 (kinetochore Mis12-Ndc80 network component 1)
- Kmn2 (kinetochore Mis12-Ndc80 network component 2)
- Mis12 (Mis12)
- Ndc80 (Ndc80)
- Nnf1a (Nnf1a)
- Nnf1b (Nnf1b)
- nsl1 (non-specific lethal 1)
- Nuf2 (Nuf2)
- Spc25 (Spc25)
